Curated Gene Ontology annotations of one organism
Evidence codes: ISS sequence or structural similarity

DNA geometric change (biological process, GO:0032392)
- N341_07026 (HMG box domain-containing protein): involved in, ISS
- N341_06299 (High mobility group protein B3): involved in, ISS

activation of GTPase activity (biological process, GO:0090630)
- N341_05499 (Syndecan): involved in, ISS

calcium-mediated signaling (biological process, GO:0019722)
- N341_12518 (G-protein coupled receptors family 1 profile domain-containing protein): involved in, ISS

chondrocyte development (biological process, GO:0002063)
- N341_04985 (receptor protein serine/threonine kinase): involved in, ISS

endochondral bone morphogenesis (biological process, GO:0060350)
- N341_04985: involved in, ISS
- N341_10571 (Bone morphogenetic protein receptor type-2): involved in, ISS

mRNA stabilization (biological process, GO:0048255)
- N341_04645 (Glucagon / GIP / secretin / VIP family domain-containing protein): involved in, ISS

mesenchyme migration (biological process, GO:0090131)
- N341_12687 (Actin, aortic smooth muscle): involved in, ISS

muscle cell proliferation (biological process, GO:0033002)
- N341_00496 (Growth/differentiation factor 8): involved in, ISS

negative regulation of DNA-templated transcription (biological process, GO:0045892)
- N341_04118 (c-SKI SMAD4-binding domain-containing protein): involved in, ISS

negative regulation of chondrocyte proliferation (biological process, GO:1902731)
- N341_04985: involved in, ISS

negative regulation of gene expression (biological process, GO:0010629)
- N341_01964 (Hepatocyte growth factor): involved in, ISS (occurs in skeletal muscle satellite cell); involved in, ISS

negative regulation of myoblast proliferation (biological process, GO:2000818)
- N341_00496: involved in, ISS

negative regulation of satellite cell differentiation (biological process, GO:1902725)
- N341_05499: involved in, ISS
- N341_01964: involved in, ISS
- N341_00496: involved in, ISS

negative regulation of skeletal muscle satellite cell proliferation (biological process, GO:1902723)
- N341_05499: involved in, ISS
- N341_00496: involved in, ISS

positive regulation of DNA-templated transcription (biological process, GO:0045893)
- BMAL1 (Basic helix-loop-helix ARNT-like protein 1): involved in, ISS

positive regulation of cartilage development (biological process, GO:0061036)
- N341_04985: involved in, ISS
- N341_10571: involved in, ISS

positive regulation of gene expression (biological process, GO:0010628)
- N341_01964: involved in, ISS (occurs in skeletal muscle satellite cell); involved in, ISS
- N341_12687: involved in, ISS (has input UniProtKB:E1C3A6)
- N341_07836 (Estrogen receptor): involved in, ISS

positive regulation of protein acetylation (biological process, GO:1901985)
- BMAL1: involved in, ISS

positive regulation of protein localization to plasma membrane (biological process, GO:1903078)
- N341_05499: involved in, ISS

positive regulation of protein phosphorylation (biological process, GO:0001934)
- N341_01964: involved in, ISS (occurs in skeletal muscle satellite cell)

positive regulation of protein tyrosine kinase activity (biological process, GO:0061098)
- N341_05499: involved in, ISS

positive regulation of skeletal muscle satellite cell proliferation (biological process, GO:1902724)
- N341_01964: involved in, ISS

prolactin secretion (biological process, GO:0070459)
- N341_04645: involved in, ISS

protein acetylation (biological process, GO:0006473)
- CLOCK (Circadian locomoter output cycles protein kaput): involved in, ISS

protein sumoylation (biological process, GO:0016925)
- N341_09189 (Small ubiquitin-related modifier): involved in, ISS

proteoglycan biosynthetic process (biological process, GO:0030166)
- N341_04985: involved in, ISS
- N341_10571: involved in, ISS

regulation of protein localization to plasma membrane (biological process, GO:1903076)
- N341_05499: involved in, ISS

response to antibiotic (biological process, GO:0046677)
- N341_10893 (Histidine kinase/HSP90-like ATPase domain-containing protein): involved in, ISS

response to cold (biological process, GO:0009409)
- N341_10893: involved in, ISS
- N341_08765 (60 kDa heat shock protein, mitochondrial): involved in, ISS

response to heat (biological process, GO:0009408)
- N341_10893: involved in, ISS

response to redox state (biological process, GO:0051775)
- BMAL1: involved in, ISS
- CLOCK: involved in, ISS

sarcomere organization (biological process, GO:0045214)
- N341_00823 (Alpha-actinin-1): involved in, ISS (occurs in skeletal muscle myoblast)

skeletal muscle fiber development (biological process, GO:0048741)
- N341_00823: involved in, ISS (occurs in skeletal muscle myoblast)

skeletal muscle satellite cell migration (biological process, GO:1902766)
- N341_05499: involved in, ISS

wound healing, spreading of cells (biological process, GO:0044319)
- N341_05499: involved in, ISS

DNA binding (molecular function, GO:0003677)
- BMAL1: enables, ISS
- CLOCK: enables, ISS

DNA binding, bending (molecular function, GO:0008301)
- N341_07026: enables, ISS
- N341_06299: enables, ISS

DNA-binding transcription factor binding (molecular function, GO:0140297)
- N341_09790 (Eukaryotic translation initiation factor 4E): enables, ISS
- N341_04118: enables, ISS

G protein-coupled receptor activity (molecular function, GO:0004930)
- N341_12518: enables, ISS

RNA polymerase II cis-regulatory region sequence-specific DNA binding (molecular function, GO:0000978)
- N341_06047 (Nuclear respiratory factor 1 NLS/DNA-binding dimerisation domain-containing protein): enables, ISS

alpha-actinin binding (molecular function, GO:0051393)
- N341_00823: enables, ISS

aralkylamine N-acetyltransferase activity (molecular function, GO:0004059)
- Q5VLH1 (Serotonin N-acetyltransferase): enables, ISS (occurs in pineal body)

bubble DNA binding (molecular function, GO:0000405)
- N341_07026: enables, ISS

calcium ion binding (molecular function, GO:0005509)
- N341_06328 (Troponin C, slow skeletal and cardiac muscles): enables, ISS

enzyme binding (molecular function, GO:0019899)
- N341_09790: enables, ISS

eukaryotic initiation factor 4G binding (molecular function, GO:0031370)
- N341_09790: enables, ISS

four-way junction DNA binding (molecular function, GO:0000400)
- N341_07026: enables, ISS
- N341_06299: enables, ISS

nuclear estrogen receptor activity (molecular function, GO:0030284)
- N341_07836: enables, ISS

peptide hormone binding (molecular function, GO:0017046)
- N341_12518: enables, ISS

protein domain specific binding (molecular function, GO:0019904)
- N341_04118: enables, ISS

protein homodimerization activity (molecular function, GO:0042803)
- N341_00823: enables, ISS
- N341_06047: enables, ISS
- N341_04118: enables, ISS

sequence-specific DNA binding (molecular function, GO:0043565)
- N341_04118: enables, ISS

supercoiled DNA binding (molecular function, GO:0097100)
- N341_07026: enables, ISS

transmembrane signaling receptor activity (molecular function, GO:0004888)
- N341_12518: enables, ISS

vinculin binding (molecular function, GO:0017166)
- N341_00823: enables, ISS

axon (cellular component, GO:0030424)
- N341_12146 (Neuronal acetylcholine receptor subunit alpha-7): located in, ISS (part of midbrain; part of diencephalic nucleus; part of neuropil)

bicellular tight junction (cellular component, GO:0005923)
- N341_00823: located in, ISS

cell body (cellular component, GO:0044297)
- N341_12687: located in, ISS (part of mesenchymal stem cell)

cell leading edge (cellular component, GO:0031252)
- N341_00481 (Cysteine and glycine-rich protein 1): located in, ISS
- N341_00823: located in, ISS

cytoplasm (cellular component, GO:0005737)
- N341_10893: located in, ISS
- N341_09790: located in, ISS
- N341_00481: located in, ISS
- BMAL1: located in, ISS
- CLOCK: located in, ISS
- N341_05809 (Eukaryotic translation initiation factor 2 subunit 1): located in, ISS
- N341_12687: located in, ISS (part of mesenchymal stem cell)
- N341_12146: located in, ISS (part of midbrain; part of diencephalic nucleus; part of neuropil)

cytoskeleton (cellular component, GO:0005856)
- N341_08013 (Actin, cytoplasmic 1): located in, ISS

cytosol (cellular component, GO:0005829)
- CLOCK: located in, ISS

dendrite (cellular component, GO:0030425)
- N341_12146: located in, ISS (part of midbrain; part of diencephalic nucleus; part of neuropil)

dense body (cellular component, GO:0097433)
- N341_00823: located in, ISS
- N341_08013: located in, ISS

extracellular region (cellular component, GO:0005576)
- N341_00496: located in, ISS
- N341_06001 (Prolactin): located in, ISS

filopodium (cellular component, GO:0030175)
- N341_12687: located in, ISS (part of mesenchymal stem cell)

focal adhesion (cellular component, GO:0005925)
- N341_00481: located in, ISS
- N341_00823: located in, ISS
- N341_08013: located in, ISS

inner dense plaque of desmosome (cellular component, GO:0090637)
- N341_00823: located in, ISS

lamellipodium (cellular component, GO:0030027)
- N341_00823: located in, ISS
- N341_12687: located in, ISS (part of mesenchymal stem cell)

lateral plasma membrane (cellular component, GO:0016328)
- N341_00823: located in, ISS

nucleus (cellular component, GO:0005634)
- N341_10893: located in, ISS
- N341_03734 (Actin-related protein 6): located in, ISS
- CLOCK: located in, ISS
- N341_06047: located in, ISS
- N341_04118: located in, ISS
- N341_07836: located in, ISS (part of left ovary; part of germinal epithelium of ovary; part of primordial ovarian follicle; part of granulosa cell layer; part of right ovary)

outer dense plaque of desmosome (cellular component, GO:0090636)
- N341_00823: located in, ISS

perikaryon (cellular component, GO:0043204)
- N341_12146: located in, ISS (part of midbrain; part of diencephalic nucleus; part of neuropil)

perinuclear region of cytoplasm (cellular component, GO:0048471)
- N341_09790: located in, ISS

plasma membrane (cellular component, GO:0005886)
- N341_09264 (LIM zinc-binding domain-containing protein): located in, ISS
- N341_12518: located in, ISS
- N341_08013: located in, ISS
- N341_05153 (Protein kinase C alpha type): located in, ISS

sarcolemma (cellular component, GO:0042383)
- N341_00823: located in, ISS

smooth muscle dense body (cellular component, GO:0030486)
- N341_00823: located in, ISS

stress fiber (cellular component, GO:0001725)
- N341_00481: located in, ISS
- N341_00823: located in, ISS

terminal web (cellular component, GO:1990357)
- N341_00823: located in, ISS

transcription regulator complex (cellular component, GO:0005667)
- N341_04118: part of, ISS

zonula adherens (cellular component, GO:0005915)
- N341_00823: located in, ISS

Organism: Tyto alba
